# SCC90

Organism: Homo sapiens
Source: Harmonizome dataset COSMIC Cell Line Gene Mutation Profiles
Set type: cell line
Association: gene-cell line associations by mutation of gene in cell line
Measurement: gene mutation by data aggregation

cell line derived from -666 (Catalogue of Somatic Mutations In Cancer)

Genes (419):
KANSL1, WDR64, ZNF511, ADGRG3, RAF1, ZSCAN1, PLEKHH2, CYP8B1, HDAC9, SFMBT2, RSPH4A, CDR2L, EMC1, FAM107B, CSPG4, IL11RA, B4GALT7, PTK2, LZTS1, TPRN, ABCF2, ZRANB3, MAT1A, AGO2, PTCH1,
GSTP1, EXOC2, GPN1, PJA2, IQCC, RAPGEF6, IQCN, COL20A1, OR10Z1, TMEM212, RBM26, ELAVL2, TRIM9, PTX3, MAP7, RNF133, HM13, ZFAT, PDGFRB, SLC12A4, HDLBP, LAMC2, FAM111B, DENND5B, SNAPC1,
DNAH5, TAOK2, MYH7B, RPS5, CDK12, AFF4, RALGDS, SOX2, TLCD3A, POTEJ, HERC4, TNFRSF10C, SRRM1, KATNIP, ERBB2, DTHD1, SPATA9, MUC12, PPM1L, SMC4, TSPAN31, DMBT1, TNRC18, FLVCR2, CERK,
DSCC1, FXR1, RASIP1, SMC1B, ADAMTSL1, TGM6, SIDT2, NUP93, NKAP, KCTD2, IPO11, TRPC3, PTK2B, NLRP12, RSPH10B, RPS6KA6, VWF, BTBD9, PAGE4, ZNF526, IL23R, TOM1L2, ZNF763, ATP2A1, USP34,
ZDHHC7, CAGE1, TRAF7, ARB2A, THUMPD2, REEP2, CC2D1B, IFT74, AK9, DACH2, ARHGAP33, MYOCD, LMCD1, DNAJC13, PLSCR2, DNAH1, PHC3, TAX1BP1, ETV1, TET2, OR7D2, GANC, PRPF39, PRDM16, COL27A1,
OR51B4, CATSPER2, ELN, PIMREG, INPP5J, KRT14, PIWIL2, OR5P3, UBE2F, ZNF304, OCA2, MUC3B, PRAMEF10, EFTUD2, GLYATL1, ISOC2, ST18, HLCS, AATF, TUBA3D, LRRC52, CSMD1, PLEKHN1, PIAS2, MUC4,
COL6A5, FKBP14, FHAD1, RIMKLA, PPP1R26, MTHFD1L, ZC3H12A, ZCCHC2, TRPM7, CACNA2D1, PPIG, RAB8B, CYFIP2, ZNF562, AMPD3, GAP43, ZNF773, MAPK13, MARK4, ALB, DAAM1, COL14A1, ELP1, GRM8, MDGA1,
CHD4, CLEC17A, WDR72, DIP2B, TG, CCND2, CDC7, RAI1, OBSCN, FLNA, MATN4, CHD2, GOLGA4, PCDHAC1, CCDC17, SV2C, SLC9C1, BEND7, ATP10B, PTEN, SLC4A2, CUL9, HLA-C, DDX3Y, CERS5,
ENPP2, DMTN, MTUS1, CHPF2, FDFT1, MTCL1, ERF, NOMO2, MED13L, ASAP2, SRCAP, RBBP4, MRPS5, BEND2, UBR1, GP1BA, TMEM132E, ULK4, CDH12, TRAF2, CSMD2, MYO10, RPTOR, EPHA6, JAG2,
IQGAP3, PVR, HOXB8, VSTM2B, PSG1, CEP76, DEUP1, LAMC3, SLC12A8, DACH1, USP38, UBE3A, B4GALT2, ZNF100, BCR, GREB1L, FBLN5, TRABD, RFX7, TPO, DZIP3, RTN3, PIK3CB, MFNG, SPTBN1,
LRGUK, PIM1, NUFIP2, CTTNBP2, KNG1, ACP6, KIF22, MACF1, PRUNE1, ABHD13, COL5A2, MAN1A1, PTPRC, HELZ, WDR24, KRTAP9-8, CLDN7, HAUS8, CACNA2D2, RNF213, TNS3, MME, RTTN, CEP83, NLRC5,
ZNF208, SRSF4, KRTAP10-4, CIT, MT1G, ARID2, LRRN1, MYH4, ZNF626, PLS3, SLCO2A1, HOXC10, EXD2, ACAP1, GTF3C1, SDR16C5, FREM3, SAMD7, TMCC1, SHH, PTPRM, CC2D1A, EXOC4, TOX3, VCL,
OR4F15, KCNMB4, EFHB, ANKRD11, IMMP2L, PABPC1L, THSD7A, ANKRD33, SYNE1, ZNF7, REPS1, ANKRD30B, SLC38A10, GRIN2B, KPNA7, RASA3, GLI2, COLGALT2, MYO1C, GARIN4, OR6K6, PSG8, ATG9B, KRT72, MYT1L,
GARIN5A, ARID4A, ITGA6, AGO1, LEPR, ELOA2, OR2T3, GSE1, ZNF222, SLC3A1, ORM1, RGS5, KLK5, DGKG, DDX50, OXA1L, ABR, OLFM4, SCNN1B, DNAI3, ZNF318, KCNH8, PCDH20, TRPM2, TRMT10B,
AKAP6, ADRA2A, HEMGN, DNAJC4, ZNF772, NAMPTP1, MEGF11, PPT2, POLR1C, GSTCD, EDC4, CETP, RSPH6A, NBPF3, GNAO1, FRMD7, NCAM1, FANCI, ADAMTSL5, CLRN3, KIF5A, ADAMTS20, MIA2, HSPA14, ZNF891,
DCDC1, MUC3A, SPSB3, CGNL1, TMEM132D, COPS7B, MMP9, RRP36, STK31, LYG2, SWT1, GET4, RGPD8, ANKRD29, EIF2A, CDCP2, ZNF680, DOCK6, RPUSD4, TTN, MCPH1, WNK4, RBM28, SLITRK3, RUVBL2,
TM2D3, ACAD10, ALG14, SLC7A9, PCSK5, DNM1L, PKLR, CYB5R2, CHGB, TRPM6, EEA1, SLC35A4, ZFP62, ASNS, MUC21, TYRO3, HEPH, PCDHA10, CHST14
